Relations of Homo sapiens RNASE10 in curated interaction databases, through Pathway Commons

RNASE10 interacts with BFSP2 (IntAct/BioGRID) [PMID 32296183]; CREB3L1 (IntAct/BioGRID) [PMID 32296183]; MOSPD3 (BioGRID) [PMID 33961781]; MRM1 (IntAct/BioGRID) [PMID 32296183]; PGAM5 (BioGRID) [PMID 31536960]; SGPL1 (IntAct/BioGRID) [PMID 32296183]; SGTA (IntAct/BioGRID) [PMID 32296183]; SGTB (IntAct/BioGRID) [PMID 32296183]; TRMT1 (BioGRID) [PMID 33961781].